Disease: blood coagulation disease
Species: Homo sapiens
Database: Rat Genome Database disease ontology annotations
Description: A hematopoietic system disease that is characterized by abnormal blood clotting or bleeding.
Identifier: DOID:1247
Synonyms: abnormality of coagulation; blood coagulation disorder; blood coagulation disorders; postpartum coagulation defect; postpartum coagulation defect with delivery
Parent terms: is a hematopoietic system disease
Child terms with annotated genes: hemophilia (33); vascular-type bleeding disorder (1); disseminated intravascular coagulation (18); hemorrhagic disease (529); thrombophilia (50); purpura (73); Inherited Blood Coagulation Disease (102); Prekallikrein Deficiency (1); Coagulation Protein Disorders (49); Ecchymosis (5)
Further genes annotated only to more specific terms: 517
Evidence codes: EXP inferred from experiment; IAGP association of genotype and phenotype; IEP expression pattern; ISO sequence orthology

Genes annotated directly (46):
- CDAN1 (codanin 1): IAGP from ClinVar PMID:25741868
- PLAT (plasminogen activator, tissue type): IEP PMID:1420814
- F10 (coagulation factor X): EXP from CTD PMID:62897
- HMOX1 (heme oxygenase 1): EXP from CTD PMID:9884342
- CA8 (carbonic anhydrase 8 (inactive)): IAGP from ClinVar PMID:25741868
- NDUFAF5 (NADH:ubiquinone oxidoreductase complex assembly factor 5): IAGP from ClinVar PMID:25741868
- HEXA (hexosaminidase subunit alpha): IAGP from ClinVar PMID:12108829
- PROS1 (protein S): ISO PMID:19729839
- FGB (fibrinogen beta chain): IAGP from ClinVar PMID:12161363
- GNAQ (G protein subunit alpha q): EXP from CTD PMID:9296496
- MPL (MPL proto-oncogene, thrombopoietin receptor): IAGP from ClinVar PMID:10971406
- SLFN14 (schlafen family member 14): IAGP from ClinVar PMID:32581362
- F5 (coagulation factor V): EXP from CTD PMID:17721328
- VWF (von Willebrand factor): IAGP from ClinVar PMID:25741868
- ANKRD26 (ankyrin repeat domain 26): IAGP from ClinVar PMID:25741868
- VKORC1 (vitamin K epoxide reductase complex subunit 1): EXP from CTD PMID:19141161
- ABCB11 (ATP binding cassette subfamily B member 11): IAGP from ClinVar PMID:12717091; IAGP from ClinVar PMID:25741868
- LAMA2 (laminin subunit alpha 2): IAGP from ClinVar PMID:25741868
- SERPINC1 (serpin family C member 1): EXP from CTD PMID:62897; IAGP from ClinVar PMID:17849067
- PROC (protein C, inactivator of coagulation factors Va and VIIIa): ISO PMID:19333141
- ITGA2B (integrin subunit alpha 2b): IAGP from ClinVar PMID:25741868
- F9 (coagulation factor IX): IAGP from ClinVar PMID:10094553; IAGP from ClinVar PMID:19699296; IAGP from ClinVar PMID:25741868
- GTPBP3 (GTP binding protein 3, mitochondrial): IAGP from ClinVar PMID:25741868
- ACTN1 (actinin alpha 1): IAGP from ClinVar PMID:23434115
- CHIT1 (chitinase 1): IAGP from ClinVar PMID:25741868
- WAS (WASP actin nucleation promoting factor): IAGP from ClinVar PMID:11793485; IAGP from ClinVar PMID:19817875
- CFTR (CF transmembrane conductance regulator): IAGP from ClinVar PMID:12007216
- SPTB (spectrin beta, erythrocytic): IAGP from ClinVar PMID:25741868
- GFI1B (growth factor independent 1B transcriptional repressor): IAGP from ClinVar PMID:23927492
- F7 (coagulation factor VII): IAGP from ClinVar PMID:25741868
- GAA (alpha glucosidase): IAGP from ClinVar PMID:11071489
- NTRK1 (neurotrophic receptor tyrosine kinase 1): IAGP from ClinVar PMID:28492532
- F8 (coagulation factor VIII): IAGP from ClinVar PMID:15921397; IAGP from ClinVar PMID:19473423; IAGP from ClinVar PMID:21883705; 4 more
- PTPN11 (protein tyrosine phosphatase non-receptor type 11): IAGP from ClinVar PMID:11704759; IAGP from ClinVar PMID:11992261
- ZNF469 (zinc finger protein 469): IAGP from ClinVar PMID:28492532
- POLG (DNA polymerase gamma, catalytic subunit): IAGP from ClinVar PMID:12565911
- MT-ATP6 (mitochondrially encoded ATP synthase 6): IAGP from ClinVar PMID:25741868
- GGCX (gamma-glutamyl carboxylase): EXP from CTD PMID:19141161
- SPTLC2 (serine palmitoyltransferase long chain base subunit 2): IAGP from ClinVar PMID:28492532
- SCN4A (sodium voltage-gated channel alpha subunit 4): IAGP from ClinVar PMID:1310898
- NOTCH1 (notch receptor 1): IAGP from ClinVar PMID:25741868
- GP9 (glycoprotein IX platelet): IAGP from ClinVar PMID:11167791
- PROZ (protein Z, vitamin K dependent plasma glycoprotein): IAGP from ClinVar | severity, ISO PMID:10829076
- FLI1 (Fli-1 proto-oncogene, ETS transcription factor): IAGP from ClinVar PMID:28492532
- F2 (coagulation factor II, thrombin): EXP from CTD PMID:17721328; IAGP from ClinVar PMID:25741868
- TGFBR2 (transforming growth factor beta receptor 2): IAGP from ClinVar PMID:21270064; IAGP from ClinVar PMID:25741868

Genes annotated directly: IAGP from ClinVar (5):
- COL5A1 (collagen type V alpha 1 chain)
- DDX3X (DEAD-box helicase 3 X-linked)
- HNRNPU (heterogeneous nuclear ribonucleoprotein U)
- OXA1L (OXA1L mitochondrial inner membrane insertase)
- PRKG1 (protein kinase cGMP-dependent 1)
